Organism: Homo sapiens
Source: miEAA, miRTarBase mature

microRNAs (4):
hsa-miR-485-5p hsa-miR-19a-3p hsa-miR-19b-3p hsa-miR-377-5p

microRNA set: CC2D1A
